Organism: Homo sapiens
Source: Enrichr library TRANSFAC and JASPAR PWMs
Set type: genes with a predicted binding motif of a transcription factor near the promoter
Resource: http://jaspar.genereg.net/html/DOWNLOAD/

Genes (1350):
KLRC2, ENTREP1, SPRR2E, MYNN, ACTN3, SHFL, VSTM2A, HRH2, MYO16, RAB34, PACSIN1, TNFRSF9, ABHD16A, PIAS4, LARS2, IMPA2, NCALD, TMTC2, RANGAP1, HEBP2, RTKN, ADGRE5, POLD3, BOLA2, PSMB7,
LMAN1L, MED21, OSGIN2, SLC26A2, CALCRL, GIPC3, ZFHX3, RND1, STARD10, CXXC1, OR7D2, MXI1, SEC22B, FKBPL, IFNAR2, FAM9C, ZSWIM2, ACOT7, CALHM5, XAGE2, NPPA, SDHAF1, FAF1, PROK1, SYVN1,
CHAF1A, CNOT4, GRINA, CYP51A1, SOWAHA, HSPB3, ERVFRD-1, CD200, TP53INP2, GSR, FIGNL1, LCMT1, EIF1AY, DPM3, AMELX, FAM120C, OR52L1, NBL1, SEC14L5, C11orf58, ZNF627, KRT6B, SNX11, ZNF396, CR2,
HLA-DQB2, ADA, LPAR6, ZNF772, LOC401387, OSBPL1A, LINC03040, GLCE, MBD3L1, TCAF2, RGS8, FANCF, PTH2R, LUC7L, CFAP44, UBE2U, OR10H1, MORN3, CACNB2, EIF4EBP2, RMI2, ZNF490, ARFGEF1, FBXL18, GALC,
RIMS3, CCDC172, HLA-DOA, DRICH1, CLK1, C2CD2, HAVCR2, KISS1R, GLMP, CMTM7, CD163L1, FYB1, THAP8, STAR, IFNA1, SRP9, MID1, PLTP, TM4SF5, SEPHS1, RNF168, KIAA0319, IPO7, DNM1, RAD51AP2,
UGT2B10, GNAT1, LCE2C, SIX4, MED11, NKAIN2, FANCD2, PROK2, WWP2, TRNAU1AP, PDHA2, MPV17L, CALR, WASHC5, TATDN1, MBD3L2, ARHGEF10, LRRC4C, JTB, TSPYL6, CASR, AMPD2, TCTN2, VKORC1, MMP3,
SLC25A33, CCDC74A, LIPH, LURAP1L, MS4A14, FMO2, ZNF282, DUSP21, COPS3, PRNP, C2orf78, DPF2, FZD3, GPN2, SEC61B, LIPE, ADH5, OMD, MIA2, CPA3, ZKSCAN8, PUM1, MYOZ1, HIC2, SMYD1,
RIMS2, ITGB2, CEACAM3, PRL, DHX57, MAT1A, SPATC1, NOS2, SOX30, ASAH1, CRLF3, IFNA13, LGALS7B, TGS1, ETFB, RUNDC1, MROH9, TCFL5, XKR3, VCF1, NDRG1, RAB14, ANGPTL5, ETV3L, PCDH11X,
AMY2A, SLC1A5, SLC18B1, NIPSNAP3A, XPO5, PPP2R1B, GIMAP6, CYP2W1, SPINT1, TIMM9, HID1, UGT8, HNF4A, ZNF879, BIN1, AFM, ZSCAN10, PAH, DCTN1, POP4, SYTL5, TTLL6, GIGYF2, NTS, TENT5B,
JMJD1C, DNM1L, RSPH14, TNFRSF12A, ZFP2, ATAD5, SNX10, SLC13A3, MED16, EPB41, RIBC1, PGGT1B, ABCA10, VAMP4, HCRTR2, DNAL1, ARHGEF19, SLC16A7, AKAP14, OR12D3, HIPK1, USP44, GPX3, COX18, COPS6,
ZNF202, EHBP1, DTNA, SLC16A13, CYP11B2, MAPT, SSX7, ZIK1, ZYG11B, ADAMTSL4, UCKL1, TRMT10A, ERG28, IL20RB, SLC35F5, EAF1, LYRM9, SLC9A8, JAGN1, ARRB1, CCDC25, PLCD4, SYT10, UTP14A, BSPH1,
FLRT3, CCDC124, PPIP5K2, SPDEF, PDGFRL, EGR4, PRELID2, POLI, TYW1B, NMS, SAMD13, GOT2, RAPGEF4, RASSF9, SCNN1G, SLC25A12, SLC61A1, TMEM207, FILIP1L, ARL17B, CLEC17A, BCAT2, ARHGEF9, NAPSA, EP300,
C2orf42, PTPN20, BAZ1A, SLC35E2B, TANK, KDSR, GUCA1A, TRIM43, GABRB3, ASAH2B, TMPRSS11F, MAP3K10, MS4A13, KXD1, SLC44A5, IDI1, MT3, NCOA2, SPATA46, SPANXN3, NOMO2, SAAL1, GZMB, ESCO2, BBLN,
TLNRD1, ORM1, TRIM36, FAF2, NLE1, FAM167B, ADCK1, PKIA, TMED7, MCM10, TANC2, PRKD1, CDH7, UBL5, GET3, PRR27, YBX3, BTNL3, CYP2C18, NANOGNB, RASSF8, SELENBP1, PPP1R14A, MAP7, C2orf80,
ZNF551, STATH, CFAP43, LRR1, ARPP21, EIF3C, DPRX, MBLAC2, SSX5, UTY, LAMA4, TYSND1, RBPJ, XRN1, GARIN3, TRPM3, RTN4, PTPN12, MPPE1, BANK1, KDR, BBX, PCNX4, RACK1, C16orf54,
RIPOR3, SLC60A2, MBNL3, CPT2, IL20RA, CCDC22, SCGB1A1, ZNF451, RBMXL3, CCNG2, IFNL1, ZNF596, DOCK6, SMN1, SAXO5, ELOVL2, APOBEC3H, HLA-B, CD22, GMEB1, DOLK, ASCC2, KRTAP25-1, SUN3, TYW1,
RELA, MERTK, STEAP2, SPATA4, ZNF410, PPP4C, TOPAZ1, RGS12, ELMO1, WHRN, TMEM98, GYPC, B3GNT6, LOC100293516, SEMA3D, TIGAR, ASB13, ATP13A2, NUDT3, FASTKD1, BCL10, MTG2, KIR2DL2, UBE2G1, TMCC1,
UQCC2, JADE1, TMEM184C, SEC23B, RAI2, UGT2B11, OR2F1, SCN2A, DRC7, IDO2, KHDRBS2, OGT, CLPB, G6PC1, SEPTIN14, EVI5L, MRPS23, SESN1, APOOL, AFF4, URGCP-MRPS24, METTL2B, PGP, SUMO1, LRRTM4,
CD160, SIRT6, KLK14, PIGB, ZSCAN31, CROCC, PES1, EHBP1L1, C2CD5, SLC67A2, PLAC9, HPD, C1QTNF7, H1-2, TBC1D10A, TCERG1, PPP1R15A, SLC38A4, PAQR5, ZNF780A, ZNF608, C6orf141, TTC1, CLEC5A, GABRA1,
SPOP, CCDC81, ZNF285, WDR81, SLC10A3, ABHD17A, SELENOW, SERF1B, RAD51, RSPH9, PTPRB, CLDN6, STK31, PAF1, UBE3D, NR5A2, SYCP2L, CTBP2, PMCH, COQ7, KLHL36, PRAMEF19, AP1S3, URGCP, ZNF689,
TXLNB, SARDH, INVS, PPEF1, NME1, COL28A1, ATF3, PAXBP1, RFC5, MICOS10, NFATC2IP, ATP6V0A4, HTATSF1, DNAAF19, ASXL1, ASTN2, ANGPTL6, RECK, MEN1, TMEM92, RAI1, TBCCD1, ZSCAN26, KIF3B, CEP112,
CRNKL1, POLR3K, GAS2L3, TTN, MYCN, ACKR4, GSTCD, BSDC1, FAM187B, RHCG, ADISSP, RNF19A, C4orf33, MS4A12, PRKG2, ARID5B, DUS3L, RHOV, DNPH1, DMD, SPATS2L, CLDN18, CCSER1, IPCEF1, GNB5,
MTO1, USP12, ACER3, TOP3B, C11orf87, MAGEA11, ALKBH1, ELAVL1, TMOD3, ITPRID1, ARL17A, KCNB2, ZFAND1, MB, SUZ12, IL2RG, DNPEP, SAMD7, TBR1, BAAT, USP10, NUFIP1, LRIT3, PPP6R3, C1ORF15-NBL1,
EPO, FAM151B, LOC100500938, SUFU, VPS29, GPR85, KCTD12, TECRL, NELFCD, CLDN8, DNAJC27, SAT2, SEMA3C, MGAT4B, USP16, ZNF385B, NSUN3, CTRC, STKLD1, SLC7A14, CLEC10A, BOLA2B, EIF3H, F11R, TTLL12,
TEDDM1, CCNC, DEPTOR, SUPV3L1, BORCS6, PPARGC1A, SOD1, GTF3C6, MIEN1, TLR1, ACYP1, EDARADD, IFNGR2, GBA1, RPS17, PJA1, TULP1, SLC22A5, LDLRAD3, HEPHL1, HNRNPL, CLTB, OAS1, BAG6, ZNF430,
PROS1, SERF1A, RPN1, GAL3ST3, GSDMB, GPR22, IQUB, FAS, SPMIP10, DELE1, TRAF5, SCN3B, PMM1, PSMD12, PIGU, CD2, FAM120A, PHAF1, ATCAY, RPTOR, ADAM2, SNX21, BICRA, CCDC38, LSM6,
NXN, ZNF837, TRIM55, MTFMT, PGBD1, SHMT1, CFAP96, SSX1, TMED7-TICAM2, KATNAL2, SLC36A3, GCNT1, SNW1, SMARCB1, UTP3, BTNL8, ABCA9, BIRC5, SETD2, CT45A1, COQ5, ROBO1, THRAP3, CHRNB2, THEMIS2,
GRM5, KIF14, CCDC54, DNMBP, BRME1, SNU13, SPANXN4, ATF7, C14orf93, DLG1, NENF, FUNDC2, TATDN3, SON, IL26, AKAP7, B4GALT7, CABCOCO1, KLHL41, GJD3, RPL18, SAXO6, PAPPA2, POGZ, GIPR,
BBS7, CFAP91, PPP1R3B, ST3GAL4, CTXN2, SF3B2, IL34, PFN4, ASB15, NAA20, UGT2B7, ACADL, NFKB2, AGMAT, KLHL34, NCK1, GDAP1L1, BIN2, VPS4A, BAG2, MARCHF2, ARSB, INSIG2, VAPB, GMFG,
CPA4, TOR1AIP2, TRIM2, C10orf90, SMN2, STAP2, SNCA, SUN1, SMU1, CRB3, PHYHIP, SSX2B, AGA, XPOT, YTHDF2, CSNK1G2, TSPAN7, KIF9, RC3H1, RPS6KA1, PPP1R12B, RAB39A, PSMD10, KRT84, CBL,
LONP2, USHBP1, SELENOM, FAM149A, PHYHD1, NOMO3, UBR2, PRAME, SIK2, SVOP, RAB28, BLTP1, PPIG, RSAD1, CXCR1, PURG, ATN1, HTR3D, P2RY13, WSB1, ZBBX, HELZ2, PORCN, PPP6C, DNAAF6,
DCDC2, GALNTL5, ZNF530, FBXO28, NPEPPS, MAT2B, LRRC43, SIT1, TMEM14EP, TMEM183A, ENPP3, WNT8A, C1orf162, DNAJB11, PRAMEF3, TEF, DDX19B, RRN3, LRRC36, ZFY, KIAA0040, TEN1, BRF2, DOCK7, ATP5F1B,
SLCO2B1, ARF1, SDC1, SEM1, ECM1, MEF2C, DPYSL3, CBFA2T2, ARL4D, TMEM81, PARP11, CNN2, ACY3, REPIN1, DNAJC25, MAPKAP1, CARD8, LINC02870, CBY1, MBL2, ATP6V1G3, ARSF, BMPR2, TRIM15, TOM1L2,
MLST8, FGL1, FAM91A1, SAP30L, CCAR1, TRIM41, SGF29, TFCP2, FBXO42, HTN3, NDE1, DSG1, CDK15, CACTIN, RBP1, MEP1A, KIAA0586, ARHGAP32, PRAMEF18, PCDHB5, HPS6, C7, CFAP20, CLRN1, DMRTA1,
SLC2A14, ZBTB20, EPS15L1, CYTH1, NRM, MAGEB18, CATSPERT, DENND2B, ALDOA, CNNM1, FBXW10, DPP10, TPD52, SVIL, GLT8D1, IGFBPL1, CTDSPL2, ANKLE1, SRARP, ATG4C, RYR1, LIPF, TCHP, TMEM100, LRRC47,
SNRPG, TERB2, SNAP23, FAM194C, GPATCH2, ENAH, YJU2, CADM1, PYCR2, ATP5MF, MISO1, GAS2L2, SULT1A1, DDR1, POLR3E, DHX35, PATJ, KANSL2, MYPN, LUM, SPTBN5, PARD3, ADAMDEC1, DSG3, SLITRK1,
SLC3A2, CELA1, NLRP8, FEZ1, MMP27, ZNF480, RTL3, LYPLAL1, CNIH1, KRT39, KLB, PRM1, CHRNA6, GJB6, NFXL1, KCNJ9, SFXN1, ALKBH4, DYNC1LI1, TRIP4, PUDP, ZNRF2, PLEKHN1, GDF3, LOC147670,
CRISP3, PEX13, ANGPT1, SLC12A6, MYO9B, UNC119B, BTRC, DNAAF8, TPM3, GRM3, RSAD2, KRT18, ANKEF1, MRPS22, ZNF624, KAT8, ABR, CCPG1, IL33, TIMM17A, RPL23A, CGREF1, SLC17A2, CPS1, MAGED1,
FBXO11, NOTO, STX11, F9, CD1E, NEB, ECSIT, VCL, ZMYM6, DHDDS, AASS, TTC14, LGALS1, TKTL1, NCOA4, NRAS, IGFBP2, DAGLB, VPS4B, ZNF335, MPZ, LAS1L, CRLS1, C6orf58, PAPOLG,
PKN2, LCE3D, PEX2, INHBC, EZR, NEK6, TMOD1, HERC4, SDCCAG8, REG3A, HOMER2, PTPN22, TPCN1, C4orf36, CLDN23, AHCTF1, SHBG, GOLGA7B, CXCL8, ARHGAP8, EVA1A, CYP11A1, TBL2, ALPK1, GOLM1,
GPD2, BTN1A1, SYS1, GLUD2, B3GLCT, SLC71A2, CDK8, DOP1A, RASGRP3, SCLT1, EFCAB14, ADGRA2, TMC5, GABRA6, CDH12, ALOX12, DCAF4L1, ZNF777, ITLN1, STAMBP, RPS24, C1orf105, METTL8, C5, RPS23,
RIPK2, CABYR, YIPF4, SLC35E3, PEX5, FCAMR, ACTRT3, NME1-NME2, OMG, RNF220, SCGB2A1, FRRS1, CARHSP1, KRAS, DNAJC8, COQ10A, IFIT1, CCDC117, ODF2L, RORB, H2AZ2, KRT83, TAF1L, RNF111, SLC24A1,
ASIP, PBOV1, OR2B3, PSEN1, DNAJC1, SNRPC, CDV3, TNP2, NAP1L2, ILDR1, CABIN1, AURKAIP1, SLC8A3, MRPS9, TSR2, SYNGR3, AK4, PPP1R1C, H4C14, LOC100505503, TREM2, UFC1, MORN4, PLAUR, PRSS8,
C17orf58, EEIG1, JADE3, TUBB8, HRH4, TRPM6, EXO5, FOS, MED12, ZNF398, FAM131C, IZUMO2, PON2, GMPS, CAMK2A, TMEM183BP, GAS2, ATP5MF-PTCD1, CHORDC1, NME7, VHLL, SAXO4, CCNH, GJB1, HIPK4,
RSBN1L, HYCC1, LRTM2, EIF4G1, ZNF785, ANKRD29, CNDP2, CYP2C8, PDE11A, DENND10, SVBP, MRPL13, CPLANE1, FBXW10B, HLA-DQB1, LRRC57, HERC2, C10orf62, DSPP, RPL4, GFRA1, ZCCHC13, CLEC4G, SPOPL, CCNB1IP1,
SMG9, DNAJC30, ZW10, RGS1, GCH1, DNAJC25-GNG10, AKR1C3, BTF3, BCL2L13, UTP6, MMP13, NEK1, ZKSCAN3, RHOXF1, ADGRG1, KCTD15, TM6SF1, DGAT2L6, HDIP1, TTPA, IDH1, RORA, UBE2D3, RPL36, ANXA9,
PELO, CPAP, ZNF208, CARS1, RBM28, NDUFB5, DGKZ, MRPS27, SBDS, PLD3, SNX4, TNFSF4, RCAN2, SLITRK4, ENPEP, SERTAD1, AMELY, KLRC3, HEMK2, SDE2, ATF7IP2, PRDX2, INO80D, RPS3, ULBP2,
C1QTNF1, TCF3, CD28, MRPS21, LRIF1, HSPB1, FABP7, SH3GL1, OR5B12, PDLIM3, FSCN3, WDR24, ADA2, CCDC89, RFC4, WWC1, GARIN6, NUDCD1, PELI2, PLEKHG4, CATSPERB, IPO11, MED24, BEX1, XIAP,
SMURF2, NXT2, NIF3L1, MBNL2, DAPL1, ZNF334, GRB10, TBC1D8B, FASLG, UBE2Q1, NRBP1, LINGO4, HLA-DQA2, CYP27C1, SP110, MVK, SHLD1, MITF, LOC644538, NUBP1, CHCHD1, DDX23, ACTN4, HTN1, INTS6L,
GALK1, CTTNBP2, RILPL2, IFI44L, GPR6, ZNF136, SDC4, INTS12, ZNF500, DYNLT1, IL7, PTPRH, PRDM7, TRIM60, LARP4B, DAZAP2, ZFR2, ATP6V0D2, SYNPO2L, ALOX15B, DRC2, SLC3A1, NDUFAF5, DHX34, SLC41A3,
PLSCR3, PLET1, ATP1A4, PTX3, KCTD19, MRPL16, CLEC14A, EHD2, PDE6G, ASNS, MRPL9, ZNF214, FOXP2, ZC4H2, DDX4, GLRX2, TOM1, ZNF134, EGFLAM, FPR2, PIGK, NFKBIZ, SRPRA, SI, PDCL,
EIF2D, TRIR, TENT4A, HOXD1, MECOM, HCN2, FABP2, ALG8, LOC147646, UGT2B28, TIA1, NIPA2, PCDH15, ANAPC5, SYT4, PBLD, FAM124B, ATXN2, CNTNAP3B, C11orf65, BABAM1, PPA1, DTNB, PLCD1, ENTPD1,
NOL6, MFSD8, MFN1, POLR2G, SSX2, KRTAP19-8, KLF14, IRF4, FGA, CEP78, RPL11, CNIH3, DCAF17, RASEF, SMCP, ZNF8, FBXL4, LOC100132146, VCX3B, TBC1D32, OR52B4, CWC25, TEX11, HSPH1, WIF1,
DPPA2, OR11H2, CCDC198, F8, MTUS2, HSD3B2, COMMD4, UGT2A1, ELK4, SSX3, LOC150786, TNNI1, NLRC4, ABCC10, PCDHGA2, CD59, TMEM169, C22orf15, RNF114, INPP4A, PDCL3, GLI1, TOP2A, SRI, LRRC10B

Gene set: FOXF1 (human)
